CGU codon-amino acid adaptor activity
Nakaseomyces glabratus CBS 138, Gene Ontology annotations

A triplet codon-amino acid adaptor activity that recognizes a CGU codon.

Identifier: GO:0033429
Synonyms: CGT codon-amino acid adaptor activity
Parent terms: is a triplet codon-amino acid adaptor activity
Aspect: molecular function
Evidence codes: ISM sequence model

Genes annotated directly (4):
- tR(ACG)2 (tRNA-Arg): enables, ISM PMID:9023104
- tR(ACG)4 (tRNA-Arg): enables, ISM PMID:9023104
- tR(ACG)3 (tRNA-Arg): enables, ISM PMID:9023104
- tR(ACG)1 (tRNA-Arg): enables, ISM PMID:9023104
